Organism: Homo sapiens
Source: CellMarker 2.0
Tissue: Esophagus
Condition: normal

Marker genes (3):
- COL1A2 (collagen type I alpha 2 chain): experiment (PMID 31892341)
- FBLN1 (fibulin 1): experiment (PMID 31892341)
- DCN (decorin): experiment (PMID 31892341)

Cell type: Stromal cell, Esophagus
Cell Ontology: CL:0000499
Papers: scRNA-seq assessment of the human lung, spleen, and esophagus tissue stability after cold preservation. Genome biology 2020 (PMID 31892341)
